Phenotype: cardiac myofibril
Species: Drosophila melanogaster
Database: FlyBase phenotype annotations (phenotypic class, or the anatomical structure affected)

Genes whose perturbation gives this phenotype (2):
- Crtc (CREB-regulated transcription coactivator): Crtc<25-3> (adult stage) PMID:39093699
- CrebB (Cyclic-AMP response element binding protein B): CrebB<Δ400> (adult stage) PMID:39093699
